# nucleoside transmembrane transporter activity

Organism: Gallus gallus
Source: Gene Ontology annotations
Aspect: molecular function
Evidence codes: IBA biological aspect of ancestor; IEA electronic annotation

Enables the transfer of a nucleoside, a nucleobase linked to either beta-D-ribofuranose (ribonucleoside) or 2-deoxy-beta-D-ribofuranose, (a deoxyribonucleotide) from one side of a membrane to the other.

Genes annotated directly (5):
- SLC29A1 (solute carrier family 29 member 1): enables, IEA; IBA
- SLC28A3 (solute carrier family 28 member 3): enables, IEA
- SLC28A2 (solute carrier family 28 (sodium-coupled nucleoside transporter), member 2): enables, IEA
- SLC29A3 (solute carrier family 29 member 3): enables, IEA; IBA
- SLC29A4 (solute carrier family 29 member 4): enables, IEA

Further genes annotated to more specific terms (1):
SLC25A26

Identifier: GO:0005337
Parent terms: is a nucleobase-containing compound transmembrane transporter activity; is a carbohydrate derivative transmembrane transporter activity
Child terms with annotated genes: nucleoside:sodium symporter activity (3); purine nucleoside transmembrane transporter activity (2); pyrimidine nucleoside transmembrane transporter activity (3)
